signal recognition particle binding
Candida dubliniensis CD36, Gene Ontology annotations

Binding to a signal recognition particle.

Identifier: GO:0005047
Parent terms: is a ribonucleoprotein complex binding
Aspect: molecular function
Evidence codes: IEA electronic annotation

Genes annotated directly (1):
- CD36_86900 (signal recognition particle subunit): enables, IEA
